Structure: part of afferent arteriole forming the juxtaglomerular complex
Species: Mus musculus
Database: Alliance of Genome Resources curated wild-type expression
Identifier: EMAPA:28269
Parent terms: part of afferent arteriole of mature renal corpuscle; part of juxtaglomerular complex
Aspect: anatomical structure

Genes expressed here (5):
- Actc1 (actin, alpha, cardiac muscle 1): (TS28, RNA in situ)
- Akr1b7 (aldo-keto reductase family 1, member B7): (TS26, RNA in situ)
- Depp1 (DEPP1 autophagy regulator): (TS26, RNA in situ)
- Ptp4a3 (protein tyrosine phosphatase 4a3): (TS26, RNA in situ)
- Ren1 (renin 1 structural): (TS28, RNA in situ); (TS26, RNA in situ)
